# H3K27ac_CD4 Naive Primary Cells (part 1 of 2)

Organism: Homo sapiens
Source: Harmonizome dataset Roadmap Epigenomics Histone Modification Site Profiles
Set type: histone modification site profile
Association: gene-histone modification site profile associations by modification of histone near gene in cell or tissue
Measurement: histone DNA-binding by ChIP-seq

Genes (5598):
AACS, AAGAB, AAK1, AAMP, AANAT, AAR2, AARS2, AASDH, AASDHPPT, AASS, AATF, ABAT, ABCA5, ABCB10, ABCB6, ABCB7, ABCB8, ABCC10, ABCC4, ABCC5, ABCD2, ABCD3, ABCD4, ABCF2, ABHD10,
ABHD11, ABHD12, ABHD13, ABHD14A, ABHD14A-ACY1, ABHD15, ABHD17B, ABHD18, ABHD3, ABHD5, ABHD6, ABI2, ABI3, ABITRAM, ABLIM2, ABRAXAS1, ABT1, ABTB1, ACACA, ACAD11, ACAD8, ACADM, ACADS, ACADVL, ACAT1,
ACBD3, ACBD5, ACBD6, ACCS, ACER2, ACER3, ACIN1, ACO1, ACO2, ACOT13, ACOT8, ACOT9, ACOX1, ACP2, ACSF2, ACSF3, ACSL1, ACSL4, ACTA2, ACTB, ACTG1, ACTN4, ACTR10, ACTR1A, ACTR2,
ACTR3, ACTR3B, ACTR5, ACVR1B, ACVR2A, ACVR2B, ACY1, ACY3, ACYP1, ACYP2, ADA, ADAM15, ADAM22, ADAM8, ADAM9, ADAMTS17, ADAR, ADAT2, ADCK1, ADCK2, ADCK5, ADGRF3, ADH5, ADI1, ADIPOR2,
ADISSP, ADK, ADNP, ADNP2, ADO, ADPRH, ADPRS, ADRB2, ADRM1, AEBP1, AEBP2, AFF4, AFG1L, AFG2A, AFG2B, AFG3L1P, AFG3L2, AFTPH, AGAP2, AGAP3, AGBL2, AGBL3, AGBL5, AGFG2, AGGF1,
AGL, AGO1, AGO3, AGO4, AGPAT5, AGPS, AGTPBP1, AGTRAP, AHCTF1, AHCYL2, AHDC1, AHI1, AHI1-DT, AHSA1, AHSA2P, AIDA, AIFM1, AIG1, AIMP2, AK2, AK5, AK7, AKAP10, AKAP11, AKAP13,
AKAP7, AKAP8, AKAP9, AKIP1, AKR1A1, AKR7A2, AKT1S1, ALAS1, ALDH16A1, ALDH18A1, ALDH3A2, ALDH4A1, ALDH5A1, ALDOA, ALDOC, ALG1, ALG10, ALG10B, ALG11, ALG12, ALG14, ALG2, ALG3, ALG6, ALG8,
ALKBH1, ALKBH2, ALKBH3, ALKBH4, ALKBH6, ALKBH8, ALMS1, ALOX15P1, ALPK1, ALS2, AMDHD1, AMER1, AMIGO1, AMOT, AMPD3, AMZ2P1, ANAPC1, ANAPC13, ANAPC15, ANAPC16, ANAPC4, ANAPC7, ANGEL1, ANGEL2, ANGPTL6,
ANKFY1, ANKHD1, ANKHD1-EIF4EBP3, ANKMY2, ANKRD10, ANKRD13C, ANKRD13C-DT, ANKRD17, ANKRD27, ANKRD28, ANKRD31, ANKRD36, ANKRD36B, ANKRD39, ANKRD40, ANKRD42, ANKS3, ANKS6, ANKZF1, ANO10, ANO6, ANTKMT, ANXA2R, ANXA4, ANXA5,
ANXA7, AP1AR, AP1B1, AP1G1, AP1G2, AP1M1, AP1S2, AP1S3, AP2A1, AP2M1, AP3B1, AP3D1, AP3M1, AP3S1, AP4B1, AP5M1, AP5S1, AP5Z1, APAF1, APBB1, APEH, APEX1, APEX2, APH1B, APIP,
APLP2, APMAP, APOBEC3C, APOBEC4, APOBR, APOL1, APOL6, APOM, APOO, APOOL, APPBP2, APRT, AQR, ARAF, ARB2A, ARCN1, AREL1, ARF3, ARF4, ARFGAP1, ARFGAP2, ARFGEF1, ARFGEF2, ARFIP1, ARFIP2,
ARFRP1, ARHGAP10, ARHGAP11A, ARHGAP17, ARHGAP26, ARHGAP31, ARHGAP4, ARHGDIA, ARHGEF18, ARHGEF2, ARID2, ARID3B, ARIH2, ARK2N, ARL1, ARL13B, ARL15, ARL16, ARL2, ARL2-SNX15, ARL2BP, ARL4A, ARL5A, ARL5B, ARL6,
ARMC10, ARMC7, ARMC8, ARMC9, ARMCX3, ARMCX5-GPRASP2, ARMH1, ARPC2, ARPC3, ARPC4, ARPC4-TTLL3, ARPP19, ARRB1, ARRDC1-AS1, ARRDC2, ARRDC4, ARSA, ARSK, ASB1, ASB16-AS1, ASB3, ASB8, ASCC2, ASCC3, ASF1B,
ASH2L, ASL, ASNS, ASPH, ASPM, ASPSCR1, ASTE1, ASXL2, ATAD1, ATAD2, ATAD3A, ATAD3B, ATAD5, ATE1, ATF2, ATF4, ATF6, ATG10, ATG101, ATG12, ATG13, ATG16L2, ATG2B, ATG4A, ATG4B,
ATG4C, ATG4D, ATG5, ATG9A, ATIC, ATOX1, ATP10D, ATP11A, ATP11B, ATP1A1-AS1, ATP1B3, ATP2A3, ATP5F1B, ATP5F1C, ATP5MC1, ATP5ME, ATP5MK, ATP5PF, ATP5PO, ATP6AP1, ATP6AP2, ATP6V0A1, ATP6V0E1, ATP6V1B2, ATP6V1C1,
ATP6V1D, ATP8A1, ATP9B, ATPAF2, ATR, ATRN, ATRX, ATXN1, ATXN10, ATXN1L, ATXN7, ATXN7L1, ATXN7L2, AUH, AUNIP, AUP1, AURKAIP1, AURKB, AVEN, AVPI1, AXDND1, B3GALNT2, B4GALT5, B4GALT7, B9D2,
BABAM1, BAG3, BAG4, BATF, BAX, BBIP1, BBLN, BBOF1, BBS1, BBS10, BBS12, BBS2, BBS4, BBS5, BBS9, BCAS2, BCAS3, BCAT2, BCCIP, BCDIN3D, BCKDHA, BCKDHB, BCKDK, BCL3, BCL7B,
BCL9, BCLAF1, BCORP1, BDNF-AS, BDP1, BECN1, BEND5, BET1, BICD1, BICD2, BICDL1, BIK, BIN3, BIRC2, BLK, BLM, BLOC1S1, BLOC1S1-RDH5, BLOC1S2, BLOC1S3, BLOC1S5, BLOC1S5-TXNDC5, BLTP2, BLTP3A, BLTP3B,
BLVRA, BLVRB, BLZF1, BMAL1, BMPR1A, BMPR2, BMS1, BMS1P4, BNIP1, BNIP2, BNIP3, BNIP3L, BOD1, BOD1L1, BOLA1, BOLA3, BOLA3-DT, BORA, BORCS7, BORCS7-ASMT, BORCS8, BORCS8-MEF2B, BPGM, BPHL, BPNT1,
BPNT2, BRAF, BRCA1, BRCA2, BRCC3, BRD3OS, BRD7, BRD8, BRF2, BRI3, BRIP1, BRIX1, BRK1, BRME1, BRMS1L, BROX, BRPF3, BSCL2, BSDC1, BTAF1, BTBD7, BTBD8, BTBD9, BTD, BTF3L4,
BTLA, BTN2A2, BTN3A1, BTN3A3, BTRC, BUB1, BUD13, BUD23, BUD31, C11orf21, C11orf24, C11orf65, C11orf71, C12orf42, C12orf43, C14orf119, C14orf132, C14orf93, C15orf40, C16orf46, C16orf95, C17orf100, C17orf58, C18orf54, C19orf25,
C19orf44, C19orf47, C19orf73, C1D, C1GALT1C1, C1orf122, C1orf159, C1orf174, C1orf216, C1orf50, C1orf53, C1orf56, C1orf74, C21orf91, C22orf23, C2CD3, C2CD5, C2orf42, C2orf68, C2orf69, C2orf76, C3AR1, C3orf62, C4orf33, C4orf46,
C5orf15, C5orf22, C5orf34, C5orf63, C6orf52, C6orf89, C7orf25, C7orf57, C8G, C8orf33, C8orf58, C8orf76, C9orf163, C9orf40, C9orf78, CABIN1, CABLES2, CABYR, CACFD1, CACTIN, CAD, CAGE1, CALCOCO1, CALCRL, CALR3,
CALU, CAMK1D, CAMK2N1, CAMKK1, CAMKMT, CAMLG, CAMSAP2, CAMTA2, CAND1, CAND2, CANT1, CANX, CAPN1, CAPN10, CAPN15, CAPNS1, CAPZB, CARD6, CARF, CARINH, CARMIL1, CARMIL2, CASC2, CASC3, CASK,
CATSPER2P1, CATSPERE, CATSPERG, CBFA2T2, CBFB, CBL, CBR4, CBX1, CBX3, CBX5, CBX6, CBX8, CBY1, CC2D1A, CC2D1B, CCAR1, CCDC117, CCDC121, CCDC122, CCDC124, CCDC126, CCDC13, CCDC134, CCDC136, CCDC137,
CCDC138, CCDC14, CCDC142, CCDC144BP, CCDC148, CCDC15, CCDC157, CCDC159, CCDC163, CCDC171, CCDC174, CCDC180, CCDC184, CCDC191, CCDC24, CCDC34, CCDC38, CCDC39, CCDC40, CCDC43, CCDC51, CCDC57, CCDC59, CCDC6, CCDC62,
CCDC82, CCDC83, CCDC86, CCDC87, CCDC88A, CCDC88B, CCDC90B, CCDC92, CCNA2, CCNB1, CCNB2, CCND2, CCND3, CCNF, CCNG1, CCNJ, CCNK, CCNQ, CCNT1, CCNYL1, CCPG1, CCRL2, CCS, CCT2, CCT3,
CCT5, CCT6A, CCT6A2P, CCT6A3P, CCT7, CCZ1B, CD200R1, CD274, CD2AP, CD300A, CD320, CD37, CD40LG, CD46, CD47, CD58, CD7, CD79B, CD99L2, CD99P1, CDADC1, CDAN1, CDC123, CDC20, CDC23,
CDC25A, CDC25C, CDC26, CDC27, CDC37L1, CDC42BPG, CDC42EP4, CDC50A, CDCA5, CDCA7, CDCA8, CDHR2, CDIN1, CDIP1, CDIPT, CDK10, CDK13, CDK19, CDK2, CDK5RAP2, CDK5RAP3, CDKAL1, CDKL2, CDKL3, CDKL5,
CDKN2A, CDKN2AIP, CDKN3, CDNF, CDON, CDPF1, CDR2, CEBPE, CEBPG, CEBPZ, CENATAC, CENPBD1P, CENPC, CENPF, CENPH, CENPK, CENPL, CENPO, CENPQ, CENPU, CENPW, CEP104, CEP112, CEP120, CEP135,
CEP152, CEP162, CEP164, CEP170, CEP19, CEP192, CEP20, CEP250, CEP290, CEP41, CEP43, CEP44, CEP55, CEP63, CEP68, CEP70, CEP72, CEP78, CEP83, CEP89, CEPT1, CERK, CERS4, CERS5, CES2,
CETN2, CETN3, CFAP126, CFAP206, CFAP20DC, CFAP210, CFAP251, CFAP298, CFAP410, CFAP418, CFAP43, CFAP53, CFAP69, CFAP70, CFDP1, CFL1P1, CFL2, CFLAR-AS1, CFP, CGRRF1, CHAC2, CHAF1A, CHAF1B, CHAMP1, CHCHD10,
CHCHD2, CHCHD3, CHCHD4, CHCHD5, CHCHD7, CHD7, CHD8, CHD9, CHEK1, CHEK2, CHERP, CHIC1, CHIC2, CHKA, CHKB, CHKB-CPT1B, CHLSN, CHM, CHMP1A, CHMP1B, CHMP2B, CHMP3, CHMP6, CHORDC1, CHPF,
CHPT1, CHST10, CHSY1, CHTF18, CHUK, CIAO1, CIAO2B, CIAO3, CIAPIN1, CIMAP3, CINP, CIPC, CIRSR, CISD2, CIT, CITED4, CKAP2, CKAP2L, CKS2, CLASP1, CLASP2, CLBA1, CLCC1, CLCN3, CLCN7,
CLIP1, CLK4, CLN5, CLN6, CLN8, CLNS1A, CLOCK, CLPB, CLPTM1L, CLPX, CLSPN, CLSTN1, CLSTN3, CLTB, CLTC, CLTCL1, CLUH, CLUL1, CLYBL, CMAS, CMC1, CMC2, CMC4, CMPK1, CMPK2,
CMSS1, CMTR2, CNDP2, CNEP1R1, CNIH1, CNKSR2, CNNM2, CNOT11, CNOT2, CNOT3, CNOT6L, CNOT7, CNP, CNPPD1, CNPY2, CNTROB, COA1, COA3, COA4, COA6, COA7, COG1, COG3, COG4, COG6,
COG8, COIL, COLGALT1, COMMD1, COMMD10, COMMD2, COMMD4, COMMD5, COMMD9, COMT, COP1, COPB1, COPB2, COPE, COPG1, COPG2, COPS2, COPS3, COPS4, COPS7A, COPS9, COQ10A, COQ10B, COQ2, COQ4,
COQ5, COQ6, COQ8A, COQ8B, COQ9, CORO1C, CORO2A, COX10, COX14, COX15, COX16, COX17, COX20, COX5A, COX6A1, COX7A2, COX7A2L, COX7C, COX8A, COXFA4, CPD, CPEB3, CPEB4, CPLANE1, CPLANE2,
CPOX, CPPED1, CPSF2, CPSF7, CPTP, CRACR2A, CRADD, CRCP, CREB3, CREB3L2, CREBL2, CREBRF, CREG1, CRELD2, CREM, CRIP2, CRIPT, CRK, CRKL, CROCCP2, CROT, CRPPA, CRTC1, CRYBB2P1, CRYL1,
CRYZL1, CSAD, CSKMT, CSNK2A1, CSRP1, CSTB, CSTF2, CSTF2T, CSTF3, CSTPP1, CTC1, CTCF, CTDP1, CTDSPL2, CTNNAL1, CTNNBIP1, CTNNBL1, CTNS, CTR9, CTSC, CTSD, CTSL, CTSO, CTSS, CTU1,
CUL1, CUL2, CUL4A, CUL9, CUTA, CWC15, CWC22, CWF19L1, CXADR, CXorf58, CYB561A3, CYB5A, CYB5B, CYB5D1, CYB5D2, CYB5R1, CYB5R3, CYBA, CYC1, CYCS, CYP2J2, CYP2R1, CYP2U1, CYP51A1, CYREN,
CYSTM1, CYTH2, DAAM1, DACT1, DAGLB, DANCR, DARS2, DAZAP2, DBF4, DBF4B, DBI, DCAF1, DCAF10, DCAF16, DCAF17, DCAF6, DCAF8, DCAKD, DCBLD2, DCDC1, DCLRE1C, DCP1A, DCP1B, DCP2, DCPH1,
DCPS, DCTN2, DCTN3, DCTN4, DCTN5, DCTN6, DCTPP1, DCUN1D1, DCUN1D2, DCUN1D5, DCXR, DDB2, DDI2, DDOST, DDX1, DDX10, DDX11L2, DDX12P, DDX17, DDX18, DDX19A, DDX23, DDX27, DDX31, DDX41,
DDX46, DDX50, DDX51, DDX52, DDX54, DDX55, DDX6, DDX60, DDX60L, DEAF1, DECR2, DEDD, DEFB129, DEGS1, DELE1, DEMA1, DENND11, DENND1B, DENND2B, DEPDC1, DEPDC1B, DEPDC5, DERA, DERL2, DESI2,
DET1, DFFB, DGCR6, DGCR6L, DGCR8, DGKE, DGUOK, DHDH, DHFR2, DHPS, DHRS1, DHRS11, DHRS3, DHRS4, DHRS7, DHRS7B, DHTKD1, DHX15, DHX30, DHX34, DHX35, DHX36, DHX38, DHX40, DHX57,
DHX58, DHX8, DIAPH2, DIAPH3, DIP2A, DIP2B, DIPK1A, DIS3, DIS3L, DIS3L2, DISC1, DISP1, DKC1, DLD, DLEC1, DLG1, DLGAP5, DLL1, DLX4, DMAC1, DMAC2, DMAC2L, DMAP1, DMTF1, DMXL1,
DMXL2, DNA2, DNAAF2, DNAAF4-CCPG1, DNAAF5, DNAAF6, DNAAF9, DNAH7, DNAI1, DNAI3, DNAI4, DNAI7, DNAJA2, DNAJA3, DNAJB2, DNAJB4, DNAJB6, DNAJB9, DNAJC10, DNAJC11, DNAJC13, DNAJC17, DNAJC18, DNAJC19, DNAJC24,
DNAJC25, DNAJC25-GNG10, DNAJC27, DNAJC27-AS1, DNAJC28, DNAJC30, DNAJC9, DNAJC9-AS1, DNAL1, DNM1P46, DNMBP, DNPEP, DNTTIP1, DNTTIP2, DOCK2, DOCK4, DOCK7, DOCK8, DOCK9, DOLK, DOLPP1, DONSON, DOT1L, DPCD, DPH1,
DPH3, DPH6, DPH7, DPM1, DPP3, DPP7, DPP8, DPP9, DPY19L2, DPY19L2P2, DPY19L3, DPY19L4, DPYD, DRAM1, DRC2, DRC3, DRC4, DRC8, DRC9, DROSHA, DSC1, DSCC1, DSN1, DSTYK, DTD1,
DTD2, DTL, DTNB, DTNBP1, DTWD1, DTWD2, DTYMK, DUS1L, DUS2, DUS3L, DUSP10, DUSP12, DUSP14, DUSP18, DUSP19, DUSP2, DUSP23, DUSP3, DUSP5, DUSP6, DUT, DVL3, DYM, DYNC1I2, DYNC1LI1,
DYNC2H1, DYNC2I2, DYNC2LI1, DYNLL2, DYNLRB1, DYNLRB2, DYNLT2, DYNLT2B, DYNLT3, DZIP3, E2F6, EAF2, EBNA1BP2, EBP, EBPL, ECD, ECE1, ECHDC1, ECI1, ECSIT, EDC3, EDC4, EDEM3, EEF1AKMT1, EEF1B2,
EEF1E1, EEF1E1-BLOC1S5, EEF1G, EEF2, EEF2KMT, EEFSEC, EEPD1, EFCAB12, EFCAB6, EFCAB7, EFHC1, EFHC2, EFHD1, EFHD2, EFL1, EFNA4, EFR3A, EFTUD2, EGLN2, EHD3, EHMT1, EI24, EID1, EIF1AX, EIF2A,
EIF2AK2, EIF2AK3, EIF2B1, EIF2B2, EIF2B3, EIF2S3, EIF3D, EIF3F, EIF3H, EIF3I, EIF3K, EIF4B, EIF4E2, EIF4EBP1, EIF4EBP2, EIF4EBP3, EIF5A2, ELAC2, ELAVL1, ELK1, ELL2, ELL3, ELMO2, ELMOD2, ELMOD3,
ELOA, ELOB, ELOC, ELOF1, ELP1, ELP2, ELP4, ELP5, EMB, EMC1, EMC10, EMC2, EMC3, EMC4, EMC6, EMC7, EME1, EMG1, EML5, EMSY, ENDOD1, ENDOG, ENDOV, ENG, ENKD1,
ENOX2, ENSA, ENTPD5, ENTPD7, ENTR1, EOGT, EP400, EP400P1, EPB41L2, EPB41L5, EPC1, EPCIP-AS1, EPG5, EPHA4, EPHX2, EPM2AIP1, EPN1, EPRS1, EPS15, EPS15L1, EPSTI1, ERAL1, ERAP1, ERAP2, ERBB2,
ERBIN, ERC1, ERCC1, ERCC2, ERCC3, ERCC4, ERCC5, ERCC6L2-AS1, ERG28, ERGIC1, ERGIC3, ERH, ERI2, ERI3, ERICH6, ERLEC1, ERLIN1, ERMAP, ERMARD, ERN1, ERO1B, ERP29, ERP44, ERV3-1, ERVK13-1,
ESCO1, ESD, ESF1, ESPL1, ESR1, ESRRA, ESS2, ETAA1, ETF1, ETFA, ETFDH, ETFRF1, ETV6, EVA1C, EVI2B, EXD2, EXO1, EXO5, EXOC1, EXOC3, EXOC3-AS1, EXOC5, EXOC6B, EXOC7, EXOC8,
EXOSC1, EXOSC2, EXOSC3, EXOSC4, EXOSC8, EXOSC9, EXPH5, EXT1, EXTL3, EYA3, EZH1, EZH2, F11R, FAABTP, FAAP24, FADS3, FAF2, FAH, FAHD2A, FAM110C, FAM114A2, FAM117B, FAM120A, FAM120C, FAM135A,
FAM149B1, FAM151B, FAM153CP, FAM156A, FAM161A, FAM161B, FAM162A, FAM167A, FAM168A, FAM174A, FAM185A, FAM193B, FAM201A, FAM204A, FAM20B, FAM219A, FAM219B, FAM220A, FAM221A, FAM227B, FAM229B, FAM234A, FAM241B, FAM24B, FAM24B-CUZD1,
FAM3A, FAM3C, FAM47E, FAM50A, FAM50B, FAM66B, FAM66C, FAM76B, FAM86C1P, FAM86DP, FAM86EP, FAM86HP, FAM89A, FAM91A1, FAN1, FANCA, FANCB, FANCC, FANCD2, FANCE, FANCF, FANCI, FAR1, FARP2, FARS2,
FARSB, FASN, FASTKD2, FASTKD4, FBF1, FBH1, FBL, FBRSL1, FBXL13, FBXL17, FBXL18, FBXL20, FBXL5, FBXL6, FBXL9P, FBXO10, FBXO11, FBXO15, FBXO22, FBXO25, FBXO30, FBXO32, FBXO4, FBXO41, FBXO45,
FBXO47, FBXO8, FBXW11, FBXW2, FBXW9, FCF1, FCHO2, FCHSD1, FCSK, FDPS, FDX1, FDX2, FDXACB1, FECH, FEM1A, FEN1, FERRY3, FEZ2, FGF14-IT1, FGGY, FGL2, FGR, FH, FHIT, FICD,
FIGNL1, FIRRM, FITM2, FKBP8, FKTN, FLCN, FLII, FLJ30679, FLJ37035, FLNB, FLVCR1, FLVCR1-DT, FLYWCH1, FLYWCH2, FMNL3, FMO5, FMR1, FN3K, FNDC3A, FNIP1, FNIP2, FNTA, FNTB, FOXK2, FOXM1,
FOXN2, FOXN3, FOXO4, FOXP1, FOXRED2, FPGT, FPGT-TNNI3K, FRA10AC1, FRAT2, FRMD6-AS1, FRS2, FRY, FRYL, FSAF1, FSD1L, FSIP1, FTCDNL1, FTO, FUBP1, FUBP3, FUCA1, FUT4, FXR1, FXR2, FYCO1,
FYN, FZD3, G2E3, G3BP1, G6PD, GAA, GAB2, GABARAP, GABARAPL1, GADD45G, GADD45GIP1, GALE, GALK2, GALNS, GALNT10, GALNT11, GALNT2, GAN, GAPVD1, GARIN5A, GART, GAS5, GATAD2A, GATAD2B, GATB,
GATD1, GATD3, GBA1, GBF1, GBP1P1, GBP2, GBP4, GCA, GCC2, GCLM, GCN1, GCSH, GDAP2, GDPD5, GEMIN2, GEMIN4, GEMIN6, GEMIN8, GEN1, GET3, GET4, GFER, GFM1, GFM2, GFOD2,
GFOD3P, GFPT1, GFUS, GGA2, GGACT, GGCT, GGCX, GGH, GGT7, GHITM, GID4, GIGYF1, GIMAP5, GIMAP6, GIN1, GINM1, GINS1, GINS3, GINS4, GIPC1, GK, GK5, GKAP1, GLB1, GLB1L3,
GLCE, GLE1, GLG1, GLI4, GLIPR1L2, GLIPR2, GLMN, GLMP, GLOD4, GLRX, GLRX3, GLUD1, GLYCTK, GLYR1, GM2A, GMCL1, GMDS, GMEB1, GMEB2, GMFB, GMFG, GMNN, GMPPA, GMPR2, GNA12,
GNA13, GNAI3, GNAO1, GNAQ, GNB1, GNB1L, GNG10, GNG5, GNG7, GNL2, GNL3, GNL3L, GNPAT, GNPDA1, GNPDA2, GNPNAT1, GNPTAB, GNPTG, GNRHR2, GNS, GOLGA2, GOLGA4, GOLGA5, GOLGA8A, GOLGA8B,
GOLGB1, GOLPH3L, GOLT1B, GON7, GOPC, GORAB, GOSR1, GOSR2, GOT1, GOT2, GPA33, GPAA1, GPALPP1, GPAM, GPAT3, GPAT4, GPATCH1, GPATCH11, GPATCH2L, GPATCH3, GPATCH4, GPD1L, GPHRA, GPHRB, GPN2,
GPN3, GPR108, GPR135, GPR137, GPR137C, GPR157, GPR176, GPR55, GPR68, GPS1, GPS2, GPSM2, GPX1, GRAMD1A, GREM2, GRHPR, GRIPAP1, GRK4, GRK5, GRPEL1, GRWD1, GSAP, GSK3B, GSS, GSTA4,
GSTCD, GSTM1, GSTM4, GSTZ1, GTF2A2, GTF2B, GTF2E1, GTF2E2, GTF2F1, GTF2H1, GTF2H3, GTF2H5, GTF2I, GTF2IRD2, GTF3C1, GTF3C2, GTF3C4, GTF3C5, GTF3C6, GTPBP1, GTPBP10, GTPBP2, GTPBP3, GTPBP4, GTSE1,
GTSE1-DT, GUCD1, GUF1, GUSBP1, GUSBP11, GUSBP2, GUSBP4, GUSBP5, GXYLT1, GYG1, GYS1, GZMH, GZMK, GZMM, H2AC11, H2AC14, H2AC20, H2AC21, H2AC25, H2AC8, H2AZ2, H2BC10, H2BC11, H2BC14, H2BC18,
H2BC21, H2BC26, H2BC5, H2BC6, H2BC8, H3C11, H3C7, H4C1, H4C3, H6PD, HACD2, HACD3, HACD4, HACE1, HACL1, HADH, HADHA, HADHB, HAGHL, HAPSTR1, HAR1B, HARS2, HASPIN, HAUS5, HAUS8,
HAVCR2, HBP1, HCCS, HCFC2, HCG25, HDAC1, HDAC10, HDAC11, HDAC3, HDAC5, HDAC6, HDAC8, HDDC2, HDGFL2, HDHD2, HDHD3, HDHD5-AS1, HDIP1, HDLBP, HEATR1, HEATR3, HEATR5A, HEATR5B, HEBP2, HECTD2,
HECTD3, HECTD4, HELLS, HELZ, HELZ2, HEMK1, HEMK2, HENMT1, HERC3, HERPUD2, HEXIM2, HFE, HGS, HIBADH, HIBCH, HIC1, HID1, HIGD1A, HIGD2A, HIGD2B, HIKESHI, HILPDA, HINFP, HINT2, HIP1,
HIRA, HIRIP3, HIVEP2, HJURP, HLA-DRB5, HLA-L, HLTF, HMBOX1, HMBS, HMG20A, HMG20B, HMGA1, HMGB2, HMGCL, HMGCR, HMGCS1, HMGN1, HMGN3, HMGN4, HMGXB3, HMGXB4, HMMR, HNRNPA0, HNRNPA1L2, HNRNPD,
HNRNPUL2, HNRNPUL2-BSCL2, HOMEZ, HOOK1, HOOK2, HP1BP3, HPCAL1, HPCAL4, HPD, HPF1, HPGD, HPRT1, HPS1, HPS4, HPS6, HRH2, HROB, HS1BP3, HS2ST1, HSCB, HSD17B11, HSD17B12, HSD17B14, HSD17B4, HSD17B7,
HSD17B7P2, HSDL2, HSF1, HSF2, HSF5, HSP90AA1, HSPA13, HSPA14, HSPA1L, HSPA5, HSPA6, HSPBAP1, HTATIP2, HTATSF1, HTR7P1, HTT, HTT-AS, HUWE1, HYAL3, HYCC1, HYCC2, HYI, HYKK, HYPK, IAH1,
IBA57, IBTK, ICA1L, ICAM1, ICAM3, ICE1, ICE2, ICOS, ICOSLG, ID1, ID2, IDE, IDH3A, IDH3B, IDH3G, IDI1, IDNK, IDUA, IFI27L2, IFI30, IFI44L, IFI6, IFIH1, IFIT1, IFIT3,
IFIT5, IFITM2, IFNAR1, IFNGR1, IFRD2, IFT172, IFT20, IFT22, IFT27, IFT38, IFT52, IFT56, IFT57, IFT70A, IFT74, IFT81, IFT88, IGBP1, IGF2R, IGHMBP2, IGSF9B, IKBIP, IKZF2, IKZF3, IL12A,
IL1RAP, IL2RA, IL2RB, IL4I1, IL5RA, IL6ST, IL7R, ILF2, ILF3, ILKAP, ILRUN, IMMP1L, IMP3, IMP4, IMPA1, IMPACT, IMPDH1, INAFM1, INCA1, INCENP, INF2, ING2, ING3, ING4, ING5,
INKA1, INKA2, INO80, INO80B, INO80B-WBP1, INO80D, INO80E, INPP4B, INPP5A, INPP5B, INPP5F, INSIG1, INSIG2, INTS11, INTS12, INTS14, INTS15, INTS3, INTS4, INTS7, INTS8, INTS9, INVS, IP6K1, IPMK,
IPO13, IPO8, IPO9, IPPK, IQCB1, IQCC, IQCE, IQCH, IQGAP1, IQGAP2, IQUB, IRAK1, IRAK2, IREB2, IRF2BP1, IRF4, IRF6, IRGQ, ISCA1, ISCA2, ISCU, ISG15, ISG20L2, ISOC1, ISOC2,
ITFG1, ITGA3, ITGB1BP1, ITGB3BP, ITGB7, ITPK1, ITPR1, ITPR2, ITPRIP, IVNS1ABP, IWS1, JADE2, JAGN1, JAK2, JKAMP, JMJD4, JMJD6, JMJD7, JMJD7-PLA2G4B, JOSD1, JOSD2, JPT1, JPT2, JPX, JRK,
JUN, KANSL2, KAT6B, KAT7, KATNAL1, KATNB1, KATNBL1, KATNIP, KAZALD1, KBTBD2, KBTBD3, KBTBD4, KBTBD6, KBTBD7, KBTBD8, KCMF1, KCNC4, KCNMB4, KCNQ5, KCTD10, KCTD11, KCTD13, KCTD16, KCTD18, KCTD20,
KCTD6, KCTD7, KCTD9, KDM1A, KDM2A, KDM4A, KDM4C, KDM4D, KDM5D, KDSR, KEAP1, KGD4, KHDC4, KHSRP, KIAA0232, KIAA0319, KIAA0513, KIAA0753, KIAA1143, KIAA1191, KIAA1328, KIAA1958, KICS2, KIDINS220, KIF13B,
KIF14, KIF15, KIF18A, KIF18B, KIF1B, KIF20B, KIF22, KIF24, KIF27, KIF2A, KIF3A, KIF3B, KIF4A, KIF5B, KIF6, KIF9, KIFAP3, KIFBP, KIFC2, KIZ, KLC1, KLF10, KLF11, KLF7, KLHDC1,
KLHDC10, KLHDC3, KLHDC8B, KLHL12, KLHL18, KLHL2, KLHL26, KLHL28, KLHL3, KLHL32, KLHL34, KLHL36, KLHL42, KLHL5, KLHL8, KMT2E, KMT5A, KMT5B, KMT5C, KNOP1, KPNA2, KPNA3, KPNA4, KPNA5, KPTN,
KRABD3, KRABD4, KRT10-AS1, KRT8, KRTAP12-3, KRTCAP3, KTN1, KTN1-AS1, L2HGDH, L3HYPDH, L3MBTL2, LACTB, LAMP2, LAMTOR4, LANCL1, LAPTM4B, LARP1B, LARP7, LARS1, LARS2, LAS1L, LCA5, LCMT1, LCOR, LCORL,
LDAF1, LDHB, LENG1, LENG9, LEO1, LEPR, LEPROT, LETM1, LETMD1, LGALS17A, LHPP, LIAS, LIG1, LIG4, LIMA1, LIMD2, LIMK1, LIMS1, LIN52, LIN7C, LINC00115, LINC00235, LINC00240, LINC00265, LINC00324,
LINC00339, LINC00471, LINC00526, LINC00652, LINC00852, LINC01465, LINC01547, LINS1, LIPA, LIPT2, LLGL2, LLPH, LMAN2L, LMBR1, LMBRD2, LMF2, LMNB2, LMTK2, LNPK, LOC100128164, LOC100128398, LOC100129518, LOC100129917, LOC100130093, LOC100130691,
LOC100130950, LOC100130987, LOC100131691, LOC100132352, LOC100133091, LOC100134868, LOC100240735, LOC100268168, LOC100270804, LOC100272217, LOC100287015, LOC100287042, LOC100287944, LOC100288069, LOC100288181, LOC100288842, LOC100288846, LOC100289361, LOC100289495, LOC100289511, LOC100289561, LOC100294362, LOC100379224, LOC100499484, LOC100499489,
LOC100505549, LOC100506023, LOC100506083, LOC100506207, LOC100506469, LOC100506804, LOC100507053, LOC100507250, LOC100507501, LOC100630918, LOC100630923, LOC145783, LOC150776, LOC155060, LOC220729, LOC257396, LOC283335, LOC283856, LOC283922, LOC284023, LOC284080, LOC285074, LOC344967, LOC389247, LOC389705,
LOC389765, LOC391322, LOC399815, LOC439994, LOC440434, LOC440461, LOC440600, LOC441242, LOC642846, LOC642852, LOC643770, LOC644656, LOC645513, LOC646626, LOC646762, LOC648987, LOC652276, LOC728024, LOC728323, LOC728392, LOC728613, LOC728743, LOC729506, LOC81691, LONP1,
LONRF1, LPAR2, LPAR5, LPCAT3, LPGAT1, LPP-AS2, LRBA, LRCH3, LRIF1, LRIG1, LRIG2, LRP10, LRP6, LRPPRC, LRR1, LRRC23, LRRC27, LRRC28, LRRC34, LRRC40, LRRC47, LRRC58, LRRC59, LRRC61, LRRC8A,
LRRC8C-DT, LRRC8D, LRRCC1, LRRFIP2, LRRIQ3, LRTOMT, LRWD1, LSG1, LSM1, LSM10, LSM11, LSM14A, LSM3, LSM6, LSM7, LSR, LSS, LTA4H, LTAP1, LTC4S, LTV1, LUZP1, LXN, LY6S-AS1, LY75,
LY75-CD302, LY96, LYAR, LYPLAL1, LYRM2, LYRM4, LYRM7, LYRM9, LYSET, LYSMD1, LYSMD3, LYSMD4, LZTFL1, LZTR1, MACIR, MACO1, MACROD1, MAD2L1, MAD2L1BP, MADD, MAF1, MAGED1, MAGEF1, MAGEH1, MAGI3,
MAGOHB, MAIP1, MAK, MAK16, MALSU1, MALT1, MAN1B1, MAN2B1, MAN2B2, MAN2C1, MANBAL, MANEA, MANF, MAP10, MAP2K7, MAP3K10, MAP3K11, MAP3K3, MAP3K8, MAP4K2, MAP4K3, MAP4K5, MAP7D1, MAPK1, MAPK3,
MAPKAP1, MAPRE3, MARCHF5, MARCHF6, MARCHF7, MARS2, MAST3, MASTL, MAT2A, MATR3, MBD2, MBD3, MBIP, MBLAC1, MBNL3, MBOAT1, MBTD1, MBTPS1, MBTPS2, MCAT, MCCC1, MCCC2, MCEE, MCF2L, MCM2,
MCM4, MCM5, MCM6, MCM8, MCMDC2, MCOLN1, MCPH1, MCRS1, MCTS2, MCU, MCUR1, MDGA1, MDH1, MDH1B, MDH2, MDM2, ME2, MEA1, MEAF6, MEAK7, MED1, MED10, MED11, MED12, MED13,
MED16, MED19, MED22, MED23, MED25, MED26, MED27, MED28, MED29, MED30, MED31, MED4, MED6, MED7, MED8, MEGF8, MELK, MERTK, METAP1, METAP1D, METAP2, METTL1, METTL14, METTL15, METTL16,
METTL18, METTL22, METTL27, METTL2A, METTL2B, METTL3, METTL4, METTL5, METTL8, MFAP3, MFHAS1, MFN1, MFN2, MFSD1, MFSD11, MGAT2, MGC16275, MGC72080, MGMT, MIA3, MIB2, MICAL2, MICU1, MICU2, MID2,
MIEF1, MIEN1, MIER1, MIER3, MIF, MIF4GD, MIGA1, MIMS1, MIMS2, MINDY2, MINDY3, MINDY4, MIR1205, MIR1248, MIR1260B, MIR1292, MIR155, MIR2110, MIR23A, MIR27A, MIR3178, MIR3184, MIR31HG, MIR3202-2, MIR330,
MIR3610, MIR3661, MIR378D2, MIR3917, MIR3928, MIR3936HG, MIR3941, MIR423, MIR4449, MIR4453, MIR4453HG, MIR4466, MIR4470, MIR4479, MIR4482, MIR4519, MIR4523, MIR4651, MIR4665, MIR4707, MIR4736, MIR4738, MIR4741, MIR4754, MIR564,
MIR596, MIR600, MIR611, MIR636, MIR639, MIR646HG, MIR648, MIR718, MIR760, MIR9-1, MIR933, MIRLET7A1, MIS18A, MISO1, MIX23, MKI67, MKNK1, MKRN2, MKS1, MLEC, MLF1, MLF2, MLH1, MLH3, MLKL,
MLLT10, MLLT3, MMAA, MMAB, MMP15, MMP28, MMS22L, MMUT, MNAT1, MNT, MOAP1, MOB1B, MOB2, MOB3A, MOB3C, MOB4, MOCS1, MOCS2, MOCS3, MOGS, MON1B, MON2, MORC2-AS1, MORN1, MORN2,
MORN5, MOSMO, MOSPD1, MOSPD2, MPDU1, MPHOSPH10, MPHOSPH6, MPHOSPH8, MPI, MPLKIP, MPP2, MPPE1, MPV17, MPV17L2, MRM1, MRM2, MRM3, MRNIP, MROH8, MRPL1, MRPL11, MRPL15, MRPL16, MRPL17, MRPL18,
MRPL19, MRPL2, MRPL21, MRPL27, MRPL28, MRPL3, MRPL32, MRPL33, MRPL34, MRPL38, MRPL39, MRPL4, MRPL42, MRPL43, MRPL44, MRPL45, MRPL45P2, MRPL46, MRPL47, MRPL51, MRPL52, MRPL55, MRPL58, MRPL9, MRPS10,
MRPS11, MRPS12, MRPS14, MRPS15, MRPS16, MRPS17, MRPS18A, MRPS21, MRPS22, MRPS23, MRPS24, MRPS25, MRPS26, MRPS27, MRPS28, MRPS30, MRPS31, MRPS35, MRPS5, MRPS7, MRRF, MRS2, MRTFA, MRTFB, MRTO4,
MS4A1, MSANTD2, MSANTD3, MSANTD4, MSH2, MSH3, MSH6, MSL2, MSMO1, MSRB1, MT1E, MT1F, MT1X, MTAP, MTCH2, MTCP1, MTERF1, MTERF2, MTERF4, MTF1, MTFR1L, MTFR2, MTHFD1, MTHFD1L, MTHFD2,
MTHFD2L, MTHFR, MTHFS, MTHFSD, MTIF2, MTMR1, MTMR10, MTMR12, MTMR14, MTMR2, MTMR8, MTMR9, MTNAP1, MTO1, MTOR, MTPAP, MTRES1, MTRF1L, MTTP, MTURN, MTX3, MUL1, MUM1, MUTYH, MVB12A
